GO term: lateral wall of outer hair cell
Species: Sus scrofa
Database: Gene Ontology annotations
Description: The lateral wall of an outer hair cell (OHC) is a unique trilaminate composite consisting of the plasma membrane, an underlying cytoskeletal network containing an actin-spectrin cortical lattice, and an adjacent system of circumferential lamellar organelles known as the subsurface cisternae.
Identifier: GO:0120249
Synonyms: outer hair cell lateral wall
Parent terms: is a lateral part of cell
Aspect: cellular component
Evidence codes: IEA electronic annotation

Genes annotated directly (1):
- SLC26A5 (solute carrier family 26 member 5): located in, IEA
